Organism: Mus musculus
Source: Enrichr library Allen Brain Atlas
Set type: genes expressed above or below the brain average in a brain structure
Resource: http://www.brain-map.org/

Up-regulated or higher (301):
A2m, Abcd3, Ablim1, Acot2, Acsbg1, Adgrg6, Aff1, Alpk2, Als2, Dao, Aph1b, Appl2, Aqp4, Arap1, Arhgap31, Arhgap5, Arhgef37, Asph, Astn2, Atn1, Atp2a3, Atxn7l1, Avpr1a, B3galnt2, B3gnt5,
Bcar1, Boc, Btg1, C1ORF21, C3ORF58, Cadm3, Calhm2, Card6, Casq2, Catsper1, Cbll1, Cbln1, Cbln3, Ccdc28b, CCL3L3, Cdc42bpa, Cdc42ep4, Cdh15, Cdkn1b, Ceacam1, Celsr1, Cep120, Cep295nl, Cep72, Cep76,
Chd7, Cherp, Chml, Chn2, CLCA4, Cnksr3, Col18a1, Coro2b, Coxfa4l2, Creg1, Cxcl14, Cyth3, Dck, Dgkd, Dipk1c, Dnajc3, Dnali1, Dnm3, Dpf3, Dusp10, Dusp5, Dytn, Ebf1, Efhb, Elovl2,
En2, Eps8l3, Erc1, Exph5, Fam107a, Fam107b, Fam117a, Fam78b, Fem1c, Fgd3, Fgf7, Fnip2, Foxk2, Foxp4, Frem1, Fuz, G6pdx, Galnt13, Gdf10, Gipc2, Git2, Gli1, Gm2a, Gna13, Gng13,
Gpr180, Gpr37l1, Gpr55, Gpr63, Gprc5c, Gria4, Grid2, Grik2, Grin2c, Grm1, Grm4, Hbegf, Hcn4, Hdac8, Hepacam, Hes3, Hif3a, Hipk2, Hk2, Homer3, Hopx, Hsd11b1, Htr1b, Hunk, Dap,
Icmt, Iglon5, Il16, Impdh1, Inpp5e, Ints11, Itga3, Itgb1bp1, Itpripl2, Jup, Kcnc1, Kcnk1, Kcnn3, Kcnt1, KIAA1377, KIAA2026, Kit, Kitl, Kndc1, Lcat, Lfng, Lgi4, Lgr4, Lhpp, Lhx1,
Lims2, Lin28a, Lingo3, LOC100507656, Lrch1, Lrig1, Ltbp2, Ly75, Mapkbp1, Max, Mcc, Metrn, Mmp24, Mmp25, Mpeg1, Mpzl1, MRGPRX4, Mrpl9, Mtus1, Mybpc1, Mybpc3, Myorg, Nat8b-ps, Neurod1, Nexn,
Nkain4, Nobox, Npas3, Ntn1, Nwd1, Odf2, Opn3, Or1l8, Pals2, Paqr6, Pax6, Pcbp4, Pcdhgc3, Pcgf2, Pcp2, Pcsk6, Pdcl, Pde5a, Pdp2, Pepd, Pex13, Phactr4, Phc2, Pi16, Pigg,
Pim1, Pitpnm1, Pkd2l2, Pkp3, Pla2g2e, Plekhg2, Plxdc1, Pogk, Polr3k, Ppargc1b, Ppfia1, Ppp6r2, Prag1, Prdm16, Prex2, Prkg1, Prpf38b, Prss57, Psd2, Ptch1, Ptpn13, Ptpn22, Ptprc, Ptprm, Ptprr,
Ptprz1, Rab43, Rcor2, Rdh11, Reln, Rfx4, Rgl3, Rnf112, Rnf19b, Rnh1, Ro60, Rora, Rprd1b, Rps6ka1, Rusc1, S1pr1, Sec31b, Selenom, Selenon, Sfxn5, Slc1a6, Slc20a2, Slc22a4, Slc25a18, Slc35c1,
Slc35d1, Slc35e4, Slc41a3, Slc4a4, Slc9a3, Slc9a5, Smad5, Smarcd2, Sned1, Snrk, Snrnp200, Specc1, Spry3, Srd5a3, St3gal2, Stap2, Stk17b, Stk36, Strn3, Syne1, Tacr2, Tbx3, Tex261, Tfcp2l1, Them4,
Timp4, Tjp2, Tmem204, Tmem41a, Tmem47, Tnc, Treml1, Trpc3, Tspan11, Tst, Ttll5, Tut4, Uap1l1, Ubn2, Vim, Wfdc5, Wiz, Wnt3, Zbtb46, Zfp687, Zic1, Zic2, Zic4, Zkscan14, ZNF780B,
ZNF799

Down-regulated or lower (300):
Abhd14b Actl6b Adck1 Adck5 Adcyap1r1 Agpat4 Ak5 Akt1 Amfr Amotl1 Anapc4 Ankrd10 Ankrd11 Ankrd46 Ap2m1 Ap2s1 Aplp1 Arf5 Arhgdia Arhgdig Arhgef1 Arl5a Arpc1a Arr3 Aspdh
Asphd2 Atl1 Atp11b Atp8b2 Aurka Bag2 Bcl2l2 Begain Bend5 Bin1 Bnip3 Brd8 Bscl2 Btrc C10ORF35 C15ORF57 C21ORF59 C5ORF30 Cacna1h Camta1 Carhsp1 Cbr1 Ccdc81 Cd200 Cdh8
Cdkn2c Chga Chrm3 Clta Cmas Cnot10 Cog2 Comt Cox4i1 Cox7a2 Cox7a2l Crtac1 Csmd3 Csnk1e Cspg5 Cstf2 Ctnnbip1 Cyp51 Dbnl Ddhd1 Ddi2 Ddx39a Dhx30 Dnajc13 Dnajc21
Dnajc8 Dpysl2 Drc3 Dus1l Dusp26 Dync1li1 Dynll1 Eid3 Eif3i Eipr1 Eml2 Enah Entpd1 Epm2aip1 Erbb4 Erh Erlin1 Evi2b Evl Exosc2 Exosc7 Ezh1 F8 Fabp5 Fam171b
Fam98c Fbxw2 Fdft1 Fdps Flot2 Frat1 Fto Ftsj3 Fuca2 G3bp2 Gabra3 Gabrb1 Gabrb3 Gclc Get3 Gga2 Gmfb Gnb2 Gng2 Gpc1 Gramd1a Gtf3c5 Hdac3 Hectd2 Herc2
Hk1 Hnrnpd Homer2 Hook2 Hs6st3 Hsd17b13 Hsp90ab1 Htr2a Ids Imp3 Insyn2a Irx3 Jund Kars1 Kcnt2 Kcnv2 Kdm4b KIAA0895 Kifc1 Klhdc8a Lancl2 Lime1 Lmbr1 Lrp3 Lta4h
Mapk9 Marcksl1 Matk Mc4r Memo1 Mest Mllt11 Mmachc Mns1 Pfn2 Mtif2 Mtmr6 Mybbp1a Mycbp2 Myh11 Myh4 Myl6 N4bp2l1 N4bp2l2 Naca Nars2 Ndufb9 Necab2 Nipal3 Nle1
Nol12 Nol3 Nol6 Nop56 Nrp2 Nrsn1 Nsfl1c Nsun2 Ntpcr Nudc Nxf1 Pafah1b2 Pak3 Pam Pcdh11x Pcsk1n Pcyox1 Pdlim7 Pfdn2 Pgrmc1 Phka2 Pla2g6 Pld3 Pllp Ppfia3
Ppia Ppp1r12a Prickle2 Prkar1b Psma7 Rab27b Rab9 Rabepk Ralyl Rbm6 Resp18 Rexo2 Rgs4 Rhob Rimbp2 Riok2 Ripply3 Robo1 Rpl23 Rpl27a Rpl35a Rpl5 Rpl6 Rpl8 Rps15
Rps16 Rps19 Rps21 Rps23 Rps24 Rps25 Rps28 Rps6ka4 Rps7 Rps8 Rrp7a Rsrc1 Rtn3 S100pbp Sart3 Scarb2 Scoc Sec61a2 Sgsm1 Shoc2 Skp1 Slc1a1 Slc22a17 Slc25a11 Slc25a12
Slc6a7 Smurf1 Snapc1 Sntg1 Sod1 Add1 Ssbp4 Ssh3 Stmn1 Stxbp6 Sumo1 Swi5 Syn1 Syngr3 Tbc1d14 Tcaf1 Tcea2 Tceal6 Terf1 Tfcp2 Tfpt Thap4 Thoc3 Tipin Tmem179
Tor1aip2 Trappc6b Trex1 Tro Trpc4ap Tsc22d1 Tsen34 Tsr2 Ttc3 Tuba1b Tubb2a Tubg2 Txndc5 Uchl1 Usp11 Vgf Vps28 Vps37c Vsnl1 Wdr1 Wdr47 Wsb1 Xpo7 Ylpm1 Zfp410

Gene set: internal granular layer of CbVCx
